Organism: Homo sapiens
Source: miEAA, miRTarBase mature

microRNAs (73):
hsa-miR-1200, hsa-miR-122-5p, hsa-miR-1281, hsa-miR-1297, hsa-miR-183-5p, hsa-miR-1915-3p, hsa-miR-193b-5p, hsa-miR-1976, hsa-miR-26a-5p, hsa-miR-26b-5p, hsa-miR-3135b, hsa-miR-3145-5p, hsa-miR-3170, hsa-miR-3614-3p, hsa-miR-3652, hsa-miR-3655, hsa-miR-3691-3p, hsa-miR-375-3p, hsa-miR-4279, hsa-miR-4297, hsa-miR-4324, hsa-miR-4423-5p, hsa-miR-4430, hsa-miR-4438, hsa-miR-4465,
hsa-miR-4485-5p, hsa-miR-4537, hsa-miR-455-3p, hsa-miR-4639-3p, hsa-miR-4722-3p, hsa-miR-4726-3p, hsa-miR-4777-3p, hsa-miR-484, hsa-miR-498-5p, hsa-miR-500b-3p, hsa-miR-504-3p, hsa-miR-508-5p, hsa-miR-5089-5p, hsa-miR-5186, hsa-miR-5197-5p, hsa-miR-5571-5p, hsa-miR-5581-5p, hsa-miR-5697, hsa-miR-593-5p, hsa-miR-6499-3p, hsa-miR-6501-5p, hsa-miR-6504-3p, hsa-miR-6506-5p, hsa-miR-6512-3p, hsa-miR-6513-3p,
hsa-miR-6516-5p, hsa-miR-660-3p, hsa-miR-6720-5p, hsa-miR-6727-3p, hsa-miR-6741-3p, hsa-miR-6747-3p, hsa-miR-6764-5p, hsa-miR-6791-3p, hsa-miR-6794-3p, hsa-miR-6829-3p, hsa-miR-6840-3p, hsa-miR-6849-3p, hsa-miR-6855-5p, hsa-miR-6869-5p, hsa-miR-6872-3p, hsa-miR-6879-3p, hsa-miR-6890-5p, hsa-miR-7151-3p, hsa-miR-744-3p, hsa-miR-766-3p, hsa-miR-767-5p, hsa-miR-8062, hsa-miR-92a-3p

microRNA set: METTL2B
